LYN (LYN proto-oncogene, Src family tyrosine kinase)
Homo sapiens, KEA3, STRING.bind library

Content: physical partners from STRING

Interacting proteins (178):
A1BG-AS1, ARRB1, ARRB2, AXL, BCAR1, BCL6, BCR, BIRC6, BLK, BLNK, BTK, CASK, CBL, CBLB, CBLC, CD19, CD28, CD38, CD4, CD44, CD72, CD79A, CD79B, CD80, CD86,
CRK, CRKL, CSF2, CSF2RA, CSF2RB, CTLA4, CXCL8, CXCR1, DLG5, DOK1, EFNA5, EFNB1, EGFR, EMILIN1, EPHA3, EPHA4, EPHA5, EPHA6, EPHA7, EPHB1, EPHB2, EPO, EPOR, FCER1A, FCER1G,
FCGR1A, FGR, FN1, FYN, GAB1, GAB2, GAB4, GH1, GH2, GHR, GNAI2, GP1BA, GP1BB, GP5, GP6, GP9, GRAP, GRAP2, GRAPL, GRB2, GRID2IP, GRIN1, GRIN2B, HCK, HSP90AA1,
HSP90AB1, IGDCC3, IGHV3-11, IGHV4-38-2, IGLL5, IL5, IL5RA, INPPL1, ITGA1, ITGA10, ITGA11, ITGA2, ITGA2B, ITGA3, ITGA4, ITGA5, ITGA6, ITGA7, ITGA8, ITGA9, ITGAD, ITGAE, ITGAL, ITGAM, ITGAV,
ITGAX, ITGB1, ITGB2, ITGB3, ITGB4, ITGB5, ITGB6, ITGB7, ITGB8, ITK, JAK2, KIT, LAT, LCK, LCP2, LNX1, LRIT1, LRIT3, MAGI3, MAP2K1, MAP2K2, MAP2K5, MAPK3, MCM7, MS4A2,
MTG1, NEDD9, NGEF, NPNT, PATJ, PDGFB, PDGFRB, PDZD2, PIK3CA, PIK3CB, PIK3CD, PIK3R1, PIK3R2, PIK3R3, PLAUR, PLCG1, PLCG2, PSMB9, PSMC5, PSTPIP2, PTPN11, PTPN6, PTPRQ, RASA1, SELL,
SGK3, SH2B2, SHC1, SHC2, SHC3, SHC4, SPHK1, SRC, STAT1, STAT3, STAT5A, STAT5B, STAT6, SYK, TEC, TIAM1, TLR4, TRAP1, TSPAN32, TYMP, VAV1, VAV2, VAV3, WAS, WASL,
WIPF1, YES1, ZAP70
